positive regulation of nervous system development (GO:0051962)
Danio rerio, FishEnrichr library GO Biological Process 2018

Set type: genes annotated to a Gene Ontology biological process

Genes (20):
atoh7, bace1, clstn1, clstn2a, clstn3, ephb3a, fgf19, fgf3, gata3, hdac1, lef1, lgals2a, mtor, neurod4, neurod6a, nlk1, olig2, si:ch211-269m15, si:ch211-276c2, tenm4
